# Pyruvate Dehydrogenase Complex Deficiency

Organism: Homo sapiens
Source: PathWhiz, Enrichment Map gene sets

Genes (21):
- ACACA (acetyl-CoA carboxylase alpha)
- ACAT1 (acetyl-CoA acetyltransferase 1)
- ACOT12 (acyl-CoA thioesterase 12)
- ACSS2 (acyl-CoA synthetase short chain family member 2)
- ACYP1 (acylphosphatase 1)
- AKR1B1 (aldo-keto reductase family 1 member B)
- ALDH2 (aldehyde dehydrogenase 2 family member)
- DLAT (dihydrolipoamide S-acetyltransferase)
- DLD (dihydrolipoamide dehydrogenase)
- GLO1 (glyoxalase I)
- GRHPR (glyoxylate and hydroxypyruvate reductase)
- HAGH (hydroxyacylglutathione hydrolase)
- LDHA (lactate dehydrogenase A)
- LDHD (lactate dehydrogenase D)
- MDH1 (malate dehydrogenase 1)
- ME1 (malic enzyme 1)
- PC (pyruvate carboxylase)
- PCK1 (phosphoenolpyruvate carboxykinase 1)
- PDHA1 (pyruvate dehydrogenase E1 subunit alpha 1)
- PDHB (pyruvate dehydrogenase E1 subunit beta)
- PKLR (pyruvate kinase L/R)

Identifier: PW000117
